Set: PMC3213765__F20
Species: Homo sapiens
Database: Harmonizome dataset PFOCR Pathway Figure Associations 2023
Description: Shh and BMP signaling (Pathway Figure Optical Character Recognition, )
Study: PMC3213765
Link: https://pfocr.wikipathways.org/figures/PMC3213765__F20.html
Set type: pathway

Genes (7):
- MB (myoglobin)
- SHH (sonic hedgehog signaling molecule)
- MYCN (MYCN proto-oncogene, bHLH transcription factor)
- ATOH1 (atonal bHLH transcription factor 1)
- ID2 (inhibitor of DNA binding 2)
- BMP2 (bone morphogenetic protein 2)
- ID1 (inhibitor of DNA binding 1)
